Gene list: Microcephalic osteodysplastic primordial dwarfism type II ORPHA:2637
Species: Homo sapiens
Database: Enrichr library Orphanet Augmented 2021
Set type: genes associated with a disease
Resource: http://www.orphadata.org/

Genes (101):
ACIN1, ALMS1, ANKRD11, ANKRD17, ASH1L, BAZ1B, BDP1, BPTF, CDK5RAP2, CEP192, CEP250, CEP295, CHD4, CHD6, CHD8, CKAP5, DIDO1, DIP2A, DNMT1, DROSHA, DYNC1H1, EHMT1, EP400, FAM193A, GIGYF2,
GON4L, GPATCH8, GTF3C1, HCFC1, HECTD4, HERC1, HERC2, HERC2P2, HERC2P9, HUWE1, ICE1, ILF3, INCENP, KAT6B, KMT2A, KMT2D, LARP1, MCM3AP, MDN1, MPHOSPH9, MTOR, MTR, NOM1, NPIPA1, NR2C2,
NSD2, NUMA1, PARGP1, PAXBP1, PAXIP1, PCNT, PDPK2P, PKD1P6, POLA1, POLE, POLR1A, PRDM15, PRKDC, PRPF8, PRRC2B, PRRC2C, R3HDM1, RBM28, RBM33, SAFB2, SETD5, SFPQ, SFSWAP, SLX4, SMARCC2,
SMC1A, SMG1, SNRNP200, SON, SPEN, SRCAP, SRRM2, SUGP2, TAF1, TASOR2, TCERG1, TCOF1, TNRC6A, TPR, TRRAP, UBAP2, UBE2O, UBR4, UBR5, USP24, WNK1, YLPM1, ZBTB40, ZGRF1, ZNF142,
ZNF236
